Malate-Aspartate Shuttle
Homo sapiens, PathWhiz, Enrichment Map gene sets

Identifier: PW000030

Genes (4):
GOT2 MDH2 SLC25A11 SLC25A12
